amphid process
Caenorhabditis elegans, Alliance of Genome Resources curated wild-type expression

Neuronal process of an amphid neuron.

Identifier: WBbt:0005393
Parent terms: is a cell component; part of amphid neuron

Genes expressed here (5):
- arrd-6 (Arrestin C-terminal-like domain-containing protein): (Nematoda Life Stage, in situ reporter) PMID:11997343
- hda-4 (Histone deacetylase 4): (Nematoda Life Stage, in situ reporter) PMID:12054517
- pam-1 (Puromycin-sensitive aminopeptidase): (Nematoda Life Stage, in situ reporter) PMID:12930831
- pkc-2 (Protein kinase C;Protein kinase C-like 2): (Nematoda Life Stage, northern) PMID:9045693
- arr-1 (Beta-arrestin arr-1): (Nematoda Life Stage, in situ reporter) PMID:15878875
